Organism: Mus musculus
Source: MSigDB 2026.2.Mm, GO biological process

Members (306):
Abraxas1 Acvr1 Anapc15 Apbb1 Apbb2 Apbb3 Apc Arhgap33os Atf2 Atf5 Atm Atr Atrip Atrx Aurkb Aven Babam1 Babam2 Bard1 Baz1b Bcl2 Birc5 Blm Bmp4 Bmp7
Brca1 Brca2 Brcc3 Brcc3dc Brd4 Brd7 Brsk1 Btn2a2 Bub1 Bub1b Bub3 Cacnb4 Ccar2 Ccl2 Ccnb1 Ccnd1 Ccnf Ccng1 Cdc14b Cdc20 Cdc5l Cdc5lrt8 Cdc5lrt9 Cdc73 Cdca8
Cdk1 Cdk2ap2 Cdk5rap2 Cdk5rap3 Cdkn1a Cdkn1b Cdkn1c Cdkn2b Cdkn2d Cdt1 Cenatac Cenpe Cep192 Cep63 Chek1 Chek2 Chfr Chmp2a Chmp4c Chtf18 Clock Clspn Creb3l1 Crlf3 Cry1
Ctdsp1 Ctdsp2 Ctdspl Cul4a D7Ertd443e Dab2ip Dact1 Dcun1d3 Dgkz Dlg1 Dmrt1 Dna2 Donson Dot1l Dtl Dtx3l Dusp1 Dync1li1 E2f1 E2f7 E2f8 Eif2ak4 Eme1 Eme2 Ercc6
Esr1 Etaa1 Ezh2 Fam107a Fancd2 Fbxo31 Fbxo4 Fbxo43 Fbxo5 Fbxo7 Fem1b Fgfr2 Fgfr3 Fhl1 Foxn3 Foxo4 Fzr1 Gas1 Gen1 Gigyf2 Gjc2 Gmnn Gnb1l Gper1 Gpnmb
Gpr132 Gpr15lg Grb14 Gtpbp4 H2ax Haspin Hexim2 Hinfp Hormad1 Hormad2 Hus1 Hus1b Ier3 Ik Incenp Inhba Inip Ints3 Ints7 Jade1 Kank2 Kat2a Kat2b Khdc3 Kifc1
Klf4 Klhl22 Knl1 Kntc1 Lcmt1 Lif Lyn Macroh2a1 Mad1l1 Mad2l1 Mad2l1bp Map3k20 Mapk14 Mbd4 Mbtps1 Mbtps2 Mdc1 Mdm1 Men1 Miip Mir26a-1 Mir26a-2 Mir26b Mos Mre11a
Mrnip Msh2 Mtbp Muc1 Mus81 Myo16 Naa10 Nabp1 Nabp2 Nae1 Nanos2 Nbn Ndc80 Nek1 Nek11 Nek2 Nme6 Nop53 Npm1 Nsun2 Nubp1 Nuf2 Osm Ovol1 Pabir1
Parp9 Pdik1l Pinx1 Pkd2 Pkmyt1 Plk1 Plk3 Poc5 Ppp1r10 Ppp2r3d Ppp2r5b Prap1 Prkdc Prmt2 Prox1 Prpf19 Prpf4b Psmg2 Pten Ptpn11 Rad1 Rad17 Rad21 Rad50 Rad51
Rad9a Rad9b Rb1 Rbbp8 Rbl1 Rbl2 Rbm14 Recql4 Rfwd3 Rgcc Rhno1 Rint1 Rnaseh2b Rnf168 Rpa2 Rps27l Rps6ka2 Sde2 Setmar Sirt1 Ska1 Ska3 Slfn1 Smarca5 Sox2
Spc24 Spc25 Spdl1 Stk35 Stk38 Susd2 Syf2 Taok1 Taok2 Taok3 Tex14 Ticrr Timeless Tipin Tiprl Tmem67 Tnks Tom1l1 Tom1l2 Topbp1 Tpr Tpra1 Trex1 Triap1 Trim37
Trim39 Trip13 Trir Trp53 Trp53bp1 Tsnax Tti1 Ttk Ufl1 Uimc1 Usp28 Usp44 Vps4a Wac Wapl Wdr76 Wee1 Xpc Xrcc3 Zc3h12d Zfp207 Zfp36l1 Zfp36l2 Zfp655 Zfp830
Zfy2 Zfyve19 Znhit1 Zw10 Zwilch Zwint

Gene set: GOBP_NEGATIVE_REGULATION_OF_CELL_CYCLE_PROCESS
negative regulation of cell cycle process
Exact source: GO:0010948
